Organism: Rattus norvegicus
Source: Rat Genome Database disease ontology annotations
Evidence codes: ISO sequence orthology

Genes annotated directly (1):
- Akr1c2 (aldo-keto reductase family 1, member C2): ISO from CTD; ISO from OMIM; ISO from ClinVar PMID:25741868

Disease: 46,XY sex reversal 8
A 46 XY sex reversal characterized by an XY karyotype, phenotypically female genitalia and failure to develop secondary sexual characteristics at puberty including menstruation that has material basis in homozygous or compound heterozygous mutation in the AKR1C2 gene on chromosome 10p15.1.
Identifier: DOID:0111773
Synonyms: 46,XY DISORDER OF SEX DEVELOPMENT DUE TO TESTICULAR 17,20-DESMOLASE DEFICIENCY; male pseudohermaphroditism due to deficiency of testicular 17,20-desmolase; SRXY8; TDD
Parent terms: is a autosomal recessive disease; is a 46,XY complete gonadal dysgenesis
